myelin sheath adaxonal region
Canis lupus familiaris, Gene Ontology annotations

The region of the myelin sheath nearest to the axon.

Identifier: GO:0035749
Parent terms: is a cellular anatomical structure; part of myelin sheath
Aspect: cellular component
Evidence codes: IEA electronic annotation

Genes annotated directly (2):
- PALS1 (protein associated with LIN7 1, MAGUK p55 family member): located in, IEA
- STX4 (syntaxin 4): located in, IEA
